N-retinylidene-phosphatidylethanolamine flippase activity
Gallus gallus, Gene Ontology annotations

Catalysis of the movement of N-retinylidene-N-retinylphosphatidylethanolamine from the exoplasmic to the cytosolic leaflet of a membrane, using energy from the hydrolysis of ATP.

Identifier: GO:0140347
Synonyms: N-retinylidene-phosphatidylethanolamine flippase activity (exoplasmic to cytosolic leaflet)
Parent terms: is a flippase activity
Aspect: molecular function
Evidence codes: IEA electronic annotation

Genes annotated directly (1):
- ABCA4 (ATP binding cassette subfamily A member 4): enables, IEA
